Organism: Methylotuvimicrobium buryatense 5GB1
Source: iModulonDB, dataset modulome
Method: independent component analysis of an RNA expression compendium
Expression variance explained: 0.22%

Member genes:
- EQU24_RS00145: hypothetical protein [Translation, ribosomal structure and biogenesis]
- EQU24_RS00155: hypothetical protein
- EQU24_RS00175: hypothetical protein [Replication, recombination and repair]
- EQU24_RS00240: hypothetical protein
- EQU24_RS00295: hypothetical protein
- EQU24_RS00725: JAB domain-containing protein [Amino acid transport and metabolism]
- EQU24_RS01125: hypothetical protein
- EQU24_RS01245: helix-turn-helix domain-containing protein [Function unknown]
- EQU24_RS01260: hypothetical protein
- EQU24_RS01305: IS66 family transposase [Replication, recombination and repair]
- EQU24_RS01530: hypothetical protein [Function unknown]
- EQU24_RS01540: hypothetical protein
- pssA (EQU24_RS01550): CDP-diacylglycerol--serine O-phosphatidyltransferase [Lipid transport and metabolism]
- cydX (EQU24_RS01760): cytochrome bd-I oxidase subunit CydX [Function unknown]
- EQU24_RS01960: biopolymer transporter ExbD [Intracellular trafficking, secretion, and vesicular transport]
- EQU24_RS02055: TonB-dependent receptor [Inorganic ion transport and metabolism]
- EQU24_RS02110
- EQU24_RS02580: DUF692 domain-containing protein [Function unknown]
- EQU24_RS02780
- thiC (EQU24_RS03230): phosphomethylpyrimidine synthase ThiC [Coenzyme transport and metabolism]
- EQU24_RS03455: hypothetical protein
- EQU24_RS03580: SulP family inorganic anion transporter [Inorganic ion transport and metabolism]
- ectB (EQU24_RS03615): diaminobutyrate--2-oxoglutarate transaminase [Amino acid transport and metabolism]
- EQU24_RS04110: type II toxin-antitoxin system HicB family antitoxin [Function unknown]
- EQU24_RS04160
- EQU24_RS04275: pilin [Cell motility]
- EQU24_RS04315: DNA-binding protein [Function unknown]
- EQU24_RS04400: hypothetical protein
- EQU24_RS05075: hypothetical protein
- EQU24_RS05220
- EQU24_RS05445: redoxin domain-containing protein [Energy production and conversion]
- EQU24_RS05455: hypothetical protein
- EQU24_RS05635
- EQU24_RS05640
- EQU24_RS05760: hypothetical protein
- EQU24_RS06200: transposase [Replication, recombination and repair]
- EQU24_RS06225: hypothetical protein
- EQU24_RS06380: hypothetical protein
- EQU24_RS07060: hypothetical protein [Energy production and conversion]
- glnK (EQU24_RS07180): P-II family nitrogen regulator [Transcription]
- EQU24_RS07375
- EQU24_RS07570: hypothetical protein [Function unknown]
- EQU24_RS07575: type II toxin-antitoxin system RelE/ParE family toxin [Cell cycle control, cell division, chromosome partitioning]
- EQU24_RS08235: hypothetical protein
- urtB (EQU24_RS08455): urea ABC transporter permease subunit UrtB [Amino acid transport and metabolism]
- urtC (EQU24_RS08460): urea ABC transporter permease subunit UrtC [Amino acid transport and metabolism]
- urtE (EQU24_RS08470): urea ABC transporter ATP-binding subunit UrtE [Amino acid transport and metabolism]
- EQU24_RS09095: hypothetical protein
- EQU24_RS09155: hypothetical protein
- EQU24_RS09170: DUF3300 domain-containing protein [Cell wall/membrane/envelope biogenesis]
- EQU24_RS09190: efflux RND transporter permease subunit [Defense mechanisms]
- EQU24_RS09235
- EQU24_RS09570: hypothetical protein
- EQU24_RS09685
- EQU24_RS09835
- EQU24_RS10300: hypothetical protein
- EQU24_RS10535: STAS domain-containing protein [Signal transduction mechanisms]
- EQU24_RS10700: hypothetical protein
- EQU24_RS10720: DUF1641 domain-containing protein [Function unknown]
- EQU24_RS10725: NAD(P)/FAD-dependent oxidoreductase [Function unknown]
- EQU24_RS10735: DUF4242 domain-containing protein [Function unknown]
- EQU24_RS10825: multidrug efflux RND transporter permease subunit [Defense mechanisms]
- EQU24_RS10830: efflux transporter outer membrane subunit [Cell wall/membrane/envelope biogenesis]
- EQU24_RS10990: hypothetical protein
- EQU24_RS11170: hypothetical protein
- EQU24_RS11505: hypothetical protein
- EQU24_RS12090: hypothetical protein
- EQU24_RS12110: GIY-YIG nuclease family protein [Replication, recombination and repair]
- EQU24_RS12120: hypothetical protein
- EQU24_RS12130: hypothetical protein [Function unknown]
- EQU24_RS12230: peptidase M15 [Cell wall/membrane/envelope biogenesis]
- EQU24_RS12785: hypothetical protein
- EQU24_RS12805: IS4 family transposase [Replication, recombination and repair]
- EQU24_RS12835: prepilin-type N-terminal cleavage/methylation domain-containing protein [Cell motility]
- EQU24_RS12965: hypothetical protein [Function unknown]
- EQU24_RS13335: hypothetical protein
- EQU24_RS13560: hypothetical protein
- EQU24_RS13585: OmpA family protein [Cell wall/membrane/envelope biogenesis]
- EQU24_RS13620: hypothetical protein
- EQU24_RS13625: isoprenylcysteine carboxylmethyltransferase family protein [Post-translational modification, protein turnover, and chaperones]
- EQU24_RS13665: hypothetical protein
- EQU24_RS13720: metalloregulator ArsR/SmtB family transcription factor [Transcription]
- EQU24_RS13790: peptidyl-prolyl cis-trans isomerase [Post-translational modification, protein turnover, and chaperones]
- EQU24_RS13810: hypothetical protein
- EQU24_RS14140: bacteriohemerythrin [Inorganic ion transport and metabolism]
- fae (EQU24_RS14315): formaldehyde-activating enzyme [Function unknown]
- EQU24_RS14665: hypothetical protein [Function unknown]
- EQU24_RS14750: DUF883 family protein [Function unknown]
- EQU24_RS14765: hypothetical protein [Function unknown]
- ureA (EQU24_RS14890): urease subunit gamma [Amino acid transport and metabolism]
- urtB (EQU24_RS14925): urea ABC transporter permease subunit UrtB [Intracellular trafficking, secretion, and vesicular transport]
- urtA (EQU24_RS14935): urea ABC transporter substrate-binding protein [Amino acid transport and metabolism]
- EQU24_RS14940: hypothetical protein [Function unknown]
- EQU24_RS15125
- EQU24_RS15150: hypothetical protein
- EQU24_RS15155: DHA2 family efflux MFS transporter permease subunit [Inorganic ion transport and metabolism]
- EQU24_RS15650: DUF4168 domain-containing protein
- EQU24_RS15745: cold-shock protein [Transcription]
- EQU24_RS16025: pilus assembly protein [Intracellular trafficking, secretion, and vesicular transport]
- EQU24_RS16030: hypothetical protein [Post-translational modification, protein turnover, and chaperones]
- EQU24_RS16035: Flp family type IVb pilin [Intracellular trafficking, secretion, and vesicular transport]
- EQU24_RS16245: hypothetical protein
- EQU24_RS16250: hypothetical protein
- EQU24_RS16295: hypothetical protein
- EQU24_RS16415: hypothetical protein
- EQU24_RS16945: GTP-binding protein [Function unknown]
- EQU24_RS17185: IS66 family transposase [Replication, recombination and repair]
- EQU24_RS17210: 2Fe-2S iron-sulfur cluster binding domain-containing protein [Energy production and conversion]
- EQU24_RS17235: RnfH family protein [Function unknown]
- EQU24_RS17470: NYN domain-containing protein [Function unknown]
- EQU24_RS17560: MoaD/ThiS family protein [Coenzyme transport and metabolism]
- mxaC (EQU24_RS18100): VWA domain-containing protein [Function unknown]
- mxaS (EQU24_RS18110): MxaS protein [Function unknown]
- moxI (EQU24_RS18125): methanol dehydrogenase [Cell wall/membrane/envelope biogenesis]
- moxG (EQU24_RS18130): cytochrome c(L), periplasmic [Energy production and conversion]
- moxJ (EQU24_RS18135): methanol oxidation system protein MoxJ [Amino acid transport and metabolism]
- moxF (EQU24_RS18140): PQQ-dependent dehydrogenase, methanol/ethanol family [Carbohydrate transport and metabolism]
- mxaB (EQU24_RS18145): response regulator transcription factor [Transcription]
- mxaD (EQU24_RS18155): SRPBCC family protein [Function unknown]
- EQU24_RS18190: hypothetical protein
- EQU24_RS18390: transposase [Replication, recombination and repair]
- EQU24_RS18425: transposase [Replication, recombination and repair]
- EQU24_RS18585: hypothetical protein [Replication, recombination and repair]
- EQU24_RS18590: transposase [Replication, recombination and repair]
- EQU24_RS18860
- EQU24_RS19160: TonB-dependent receptor [Inorganic ion transport and metabolism]
- EQU24_RS19210: hypothetical protein
- EQU24_RS19520: type II secretion system protein
- EQU24_RS19605: 3-hydroxyacyl-CoA dehydrogenase/enoyl-CoA hydratase family protein [Lipid transport and metabolism]
- EQU24_RS19655: IS66 family transposase [Replication, recombination and repair]
- EQU24_RS19765
- EQU24_RS20105: response regulator [Signal transduction mechanisms]
- EQU24_RS20110: response regulator [Signal transduction mechanisms]
- EQU24_RS20250: AAA family ATPase [Replication, recombination and repair]
- EQU24_RS20450: hypothetical protein
- EQU24_RS20545: iron chelate uptake ABC transporter family permease subunit [Inorganic ion transport and metabolism]
- EQU24_RS20585: TonB-dependent hemoglobin/transferrin/lactoferrin family receptor [Inorganic ion transport and metabolism]
- EQU24_RS20650
- EQU24_RS20900: hypothetical protein
- EQU24_RS20990: Rsd/AlgQ family anti-sigma factor [Transcription]
- EQU24_RS21145: nuclear transport factor 2 family protein [Function unknown]
- EQU24_RS21260: hypothetical protein
- EQU24_RS21430: response regulator transcription factor
- EQU24_RS21435: hypothetical protein [Cell motility]
- EQU24_RS21440: response regulator [Signal transduction mechanisms]
- EQU24_RS21445: STAS domain-containing protein [Signal transduction mechanisms]
- EQU24_RS21450: chemotaxis protein CheA [Cell motility]
- EQU24_RS21465: methyl-accepting chemotaxis protein [Cell motility]
- EQU24_RS21695: hypothetical protein
- EQU24_RS21700: rubredoxin [Energy production and conversion]
- EQU24_RS21810: XRE family transcriptional regulator [Transcription]
- EQU24_RS21890: hypothetical protein
- EQU24_RS21900: biopolymer transporter ExbD [Intracellular trafficking, secretion, and vesicular transport]
- EQU24_RS21905: MotA/TolQ/ExbB proton channel family protein [Intracellular trafficking, secretion, and vesicular transport]
- EQU24_RS21910: MotA/TolQ/ExbB proton channel family protein [Intracellular trafficking, secretion, and vesicular transport]

iModulon: 51 iModulon
Category: Uncharacterized
